# PMC9236612-elife-73944-supp1.xlsx-Comparisons-PLK4 Activation Screens This Study RPE-1 And A375 200 nM Evans Et Al PLK4

Organism: Homo sapiens
Source: Enrichr library Rummagene kinases
Set type: gene sets mined from supplementary tables of open-access papers
Resource: https://rummagene.com/

Genes (23):
ANKRD26 BCR C2CD3 CASP2 CDKN1A CEP120 CEP135 CEP152 CEP350 CPAP CRADD HYLS1 KIAA0753 PIBF1 PIDD1 PPP1R35 RTTN SASS6 STIL TEDC1 TEDC2 TP53 TUBD1

Study: PMC9236612
